Organism: Homo sapiens
Source: Enrichr library Rare Diseases AutoRIF Gene Lists
Set type: genes associated with a disease
Resource: https://amp.pharm.mssm.edu/geneshot/

Genes (68):
ROM1, IMPG1, TRIM27, MITF, PRPH2, VEGFA, PVR, ABCC6, CFTR, MARS1, IMPG2, DMD, PRL, CLCA1, C3, AGA, ABO, CIC, ECD, CA2, COL18A1, GLS, DTL, CFP, CLC,
HP, SRF, ARMS2, C2, VIT, PYGM, GPT, REN, BEST3, FEN1, NPS, CRX, DDB1, CFH, CD5, MMD, ACD, ERG, PRDX3, NUCLEOLIN, CFB, PRPH, BCR, EFEMP1, PPHLN1,
RPE65, BEST1, GAL, MBP, CAV1, TES, HPRT1, POLE, RHO, CACNA1D, RPE, NMS, BEST2, TIMP3, FTH1, ABCA4, GCA, HTRA1

Gene set: Best vitelliform macular dystrophy
